Organism: Rattus norvegicus
Source: Alliance of Genome Resources disease annotations
Evidence codes: IEA electronic annotation

Associated genes (1):
- Ctnnb1 (catenin beta 1): implicated via orthology, IEA based on CTNNB1 (Hsa)

Disease: pilomatrixoma
A tumor composed of cells resembling those of the hair matrix, which undergo 'mummification' and may calcify. It is a relatively uncommon tumor, which may occur at any age from infancy. The majority of patients are under 20, and females are affected more than males. The lesion is usually a solitary deep dermal or subcutaneous tumor 3-30 mm in diameter, situated in the head, neck, or upper extremity. (From Rook et al., Textbook of Dermatology, 4th ed, p2401)
Identifier: DOID:5374
Synonyms: benign pilomatricoma; benign pilomatrixoma; Calcifying Epithelioma of Malherbe; Epithelioma Calcificans Of Malherbe; Malherbe calcifying epithelioma; pilomatricoma
Parent terms: is a hair follicle neoplasm; is a Basal Cell Neoplasms
